Phenotype: Nonepidermolytic palmoplantar hyperkeratosis
Species: Homo sapiens
Database: Human Phenotype Ontology gene annotations
Description: Abnormal thickening of the skin on the palms and soles charactersized by hyperkeratosis of the stratum corneum with no evidence of epidermolysis characteristic of epidermolytic hyperkeratosis.
Identifier: HP:0007404
Synonyms: Nonepidermolytic palmoplantar keratoderma
Parent terms: is a Palmoplantar hyperkeratosis

Genes with this phenotype in their diseases (2):
- KRT1 (keratin 1): diffuse nonepidermolytic palmoplantar keratoderma (OMIM:600962); KRT1-related diffuse nonepidermolytic keratoderma (ORPHA:530838, obligate)
- SLURP1 (secreted LY6/PLAUR domain containing 1): Mal de Meleda (ORPHA:87503, very frequent)
